Relations of Homo sapiens MAP4K4 in MSigDB transcription factor motif sets, through Pathway Commons

MAP4K4 has its expression controlled by BPTF; CEBPA; CEBPB; EN1; ETS1; ETS2; FOXF2; FOXJ1; FOXO4; GATA1; HSF1; LEF1; MEIS1; MYB; NR1H4; RXRB; SOX9; STAT5A; STAT5B; STAT6; TLX2; ZEB1; ZHX2.